# TBP (TATA-box binding protein)

Organism: Homo sapiens
Source: ChEA3 tissue library, endocrine glands
Content: genes co-expressed with the factor in samples of this tissue

Co-expressed genes (300):
MTCO1P11, LSM6, RP5-1121H13.1, ZNF699, CYP4F30P, RASGRP4, RP11-713H12.1, GP5, ASMT, RP11-577H5.5, ELMOD1, KARS1P3, MTND2P31, CCDC15, CDKL4, AC006499.6, SERPINB13, OR4L1, UGT1A4, KIRREL2, RPL7AP14, TREX1, PPIL4, ATRIP, THEMIS,
CASK, CSMD1, CNOT11, NAT16, CHAD, SRPK3, ZNF362, KARS1, TRAPPC4, RPL21P18, CEP44, AKR1B10, KRT26, CAPN12, PMP2, RP11-452N17.1, RP11-343C2.9, C11orf98, RP4-775C13.1, KBTBD2, CTD-3088G3.8, AP006285.1, AP006285.2, EEF1AKMT3, CTB-50L17.14,
TP53AIP1, COMMD1, SLC6A14, HOATZ, VDAC2, MED14, CTD-2206N4.4, CEACAM5, BNIPL, NCDN, RP5-1063M23.3, HNRNPA1P3, VNN2, BRICD5, RND1, AC012454.4, ZNF561, PDCD6IPP2, ASAH2B, CYC1, WIZ, LRRC36, BPIFB1, RP11-730A19.5, SEC61G,
UPK3BL1, ACAA2, AC005154.7, SMAD5, AGBL3, RP11-302B13.5, VIPR2, NEK10, CRABP2, TMEM105, ZNF835, POMP, GTPBP8, EFNA1, RPS3AP46, SKA1, PCDHGA6, AC016582.2, RP11-1348G14.1, RP11-613M5.2, COG8, COX17, PRORSD1P, GART, KLF2P4,
MVB12A, RRAS, PGA3, TCAF2, DAND5, SLC35A5, CCDC171, PIP5KL1, NEXN, ANKDD1A, ZFP64, AC022210.2, FGD5P1, MLST8, LPCAT3, SCN2B, AL645728.1, WARS2, PIH1D2, CRYM, ADRA1A, PEX2, TMEM91, C19orf25, TMEM106A,
RPL21P13, RP11-402K9.1, PSMF1, KRABD5, FBXL8, PNO1, GUSBP1, CDH12, ZNF85, ATRAID, FCHO1, CROCCP2, OLAH, PPP3CA, NOP2, THAP6, CCNI2, SOX13, RPS6P20, NXNL2, CEBPA, A2ML1, SNRPB, LDLRAD2, NBR2,
PSG5, SLC22A11, RP11-291L19.1, EIF2S1, ZNF90P3, GPR161, BEST1, KBTBD12, CEP20, SRC, DCUN1D2, ELP3, SLC2A6, ADH7, AC009967.3, NIP7, NIBAN3, SEZ6, UBAP1, RP11-407P2.1, RHOXF2B, TMEM117, DDX19A, MX2, TBR1,
WDR3, RNF141, TMC2, MS4A2, NIFK, MFN1, PIP5K1B, AC005251.3, TBX4, ST20, DGCR5, LRRC10, ALG9, LARP4, P3H4, TMEM143, ZNF707, FABP2, PKD1L2, G2E3, TOP1, TMEM134, B3GALT1, APBA3, HSD17B1,
SFXN5, HNRNPUL1, ZNF577, DHX30, CLPX, POP4, IRAK4, GHR, PNPLA1, CCDC170, LGALS3BP, SNRPG, MCPH1, RIC8B, NSMCE2, RP11-2I17.1, TMEM266, AC090498.1, CLCN2, CCDC51, AMER2, WDR31, PLBD1, CNR2, RRP7BP,
RP11-267J23.1, LRRC37A5P, PIGR, TTC7B, PTPN2, RGS11, ST18, KCNK6, ARRB1, EIF3E, MTND4LP30, EIF5AP2, POMK, ZNF558, CXCR2, NOVA2, RPL21P7, COX5A, FPR2, LRRN4CL, KIN, PPP1R13B, MTND6P4, GTF2H2B, FKBP3,
TCTN2, CTD-2192J16.17, ELP1, ETAA1, CDH17, COX7A2, CCDC146, ABCC6, PDE3B, KIF18A, POLR2J3, PPIAP21, C16orf54, GCAT, ZNF254, FGD5, ZNF208, ZNF549, ZMAT2, ZNF528, ING1, TTC19, MTFMT, TRPM4, AMN1,
CEP68, SNX15, RRP1, ZNF333, GLB1L3, UBE2Q2P1, TTF2, PDE6B, RP11-483G21.3, ZMYM5, TDRD12, IL15, ZNF568, PDILT, EFCAB11, PHAF1, FRMPD3, USP51, PLPP2, ARID3B, TBC1D10B, ZDHHC13, COX7B, ANKRD44, AC004953.1
